# PXDN

Organism: Homo sapiens
Source: Enrichr library BioPlex 2017
Set type: proteins that physically interact with the named protein or belong to its complex
Resource: http://bioplex.hms.harvard.edu/

Genes (17):
ACADSB, ADCYAP1, ADPGK, CNPY3, DEFA1, ERP44, FGL1, GML, HAUS1, INSL5, NELL1, NELL2, PLA2G12A, PLAUR, PTPRK, SCGB2A2, VIP
